# AG-213

Organism: Homo sapiens
Source: Probes & Drugs

Targets (34):
- ALDH1A1 (aldehyde dehydrogenase 1 family member A1): biochemical pActivity 5.05
- ALOX12 (arachidonate 12-lipoxygenase, 12S type): biochemical pActivity 4.9
- ALOX15 (arachidonate 15-lipoxygenase): biochemical pActivity 5.55
- BLM (BLM RecQ like helicase): biochemical pActivity 4.75
- CHRM1 (cholinergic receptor muscarinic 1): biochemical pActivity 4.85
- CYP1A2 (cytochrome P450 family 1 subfamily A member 2): biochemical pActivity 5.05
- CYP2C19 (cytochrome P450 family 2 subfamily C member 19): biochemical pActivity 4.6
- CYP2C9 (cytochrome P450 family 2 subfamily C member 9): biochemical pActivity 4.6
- CYP2D6 (cytochrome P450 family 2 subfamily D member 6 (gene/pseudogene)): biochemical pActivity 4.5
- CYP3A4 (cytochrome P450 family 3 subfamily A member 4): biochemical pActivity 4.85
- DNM1 (dynamin 1): biochemical pActivity 4.16
- EGFR (epidermal growth factor receptor): biochemical pActivity 5.62; cellular pActivity 5.52
- ERBB2 (erb-b2 receptor tyrosine kinase 2): biochemical pActivity 5.24
- FBXO3 (F-box protein 3): biochemical pActivity 4.85
- FFP: biochemical pActivity 5.3
- GAA (alpha glucosidase): biochemical pActivity 4.6
- GLA (galactosidase alpha): biochemical pActivity 4.55
- HIF1A (hypoxia inducible factor 1 subunit alpha): biochemical pActivity 5.0
- HPGD (15-hydroxyprostaglandin dehydrogenase): biochemical pActivity 5.05
- HSD17B10 (hydroxysteroid 17-beta dehydrogenase 10): biochemical pActivity 5.9
- IMPA1 (inositol monophosphatase 1): biochemical pActivity 5.85
- KDM4E (lysine demethylase 4E): biochemical pActivity 5.2
- KMT2A (lysine methyltransferase 2A): biochemical pActivity 4.78
- LEF: biochemical pActivity 4.6
- MAPK1 (mitogen-activated protein kinase 1): biochemical pActivity 4.8
- MAPT (microtubule associated protein tau): biochemical pActivity 4.8
- MEN1 (menin 1): biochemical pActivity 4.78
- NFKB1 (nuclear factor kappa B subunit 1): biochemical pActivity 5.25
- PKM (pyruvate kinase M1/2): biochemical pActivity 4.4
- RECQL (RecQ like helicase): biochemical pActivity 6.4
- SYK (spleen associated tyrosine kinase): biochemical pActivity 4.42
- TDP1 (tyrosyl-DNA phosphodiesterase 1): biochemical pActivity 4.92
- TP53 (tumor protein p53): biochemical pActivity 4.6
- TSHR (thyroid stimulating hormone receptor): biochemical pActivity 5.1
